Cell type: Follicular dendritic cell (FDCs), Undefined
Species: Mus musculus
Database: CellMarker 2.0
Cell Ontology: CL:0000442
Papers: Differentiation and activation of fibroblastic reticular cell. Immunological reviews 2021 (PMID 34046914)
Tissue: Undefined
Condition: normal

Marker genes (2):
- Cr2 (complement receptor 2): experiment (PMID 34046914)
- Fcer2a (Fc receptor, IgE, low affinity II, alpha polypeptide): experiment (PMID 34046914)
